Regulator (lncRNA or gene): IGSF9B (immunoglobulin superfamily member 9B)
Species: Homo sapiens
Database: LncTarD

Positively regulated targets (1):
- PRR12 (proline rich 12): Malignant glioma, ceRNA(miR-766-5p), tumorigenesis(+); PMID 31884342
